Organism: Homo sapiens
Source: Alliance of Genome Resources disease annotations
Evidence codes: IEP expression pattern

Associated genes (1):
- RB1 (RB transcriptional corepressor 1): marker, IEP PMID:22157621

Disease: glioblastoma proneural subtype
A glioblastoma that is characterized by IDH1 and p53 mutations and Platelet Derived Growth Factor A amplification.
Identifier: DOID:0050804
Parent terms: is a glioblastoma
